papilloma
Homo sapiens, Harmonizome dataset GeneRIF Biological Term Annotations

A cell type benign neoplam that is composed_of epithelial tissue on papillae of vascularized connective tissue. (Human Disease Ontology, DOID_2615)

Set type: biological term
Association: gene-biological term associations from literature-supported statements describing functions of genes
Measurement: association by literature curation

Genes (45):
BCL2, BIRC5, CASP3, CCND1, CD274, CD34, CD44, CDKN1A, CDKN2A, CEBPA, CSTA, CTSS, DIABLO, DLEC1, EGFR, FOXP3, FSCN1, GSN, GSTM1, HGF, HRAS, IL10, IL6, KRAS, MKI67,
MMP2, MSX2, PDCD1, PIN1, POU4F1, PTEN, PTGS2, RXRA, SCRIB, SERPINB4, SMARCB1, SPP1, STAT3, STMN1, TADA3, TERT, TOP2A, TP53, VEGFA, XIAP
